Organism: Homo sapiens
Source: Harmonizome dataset HMDB Metabolites of Enzymes
Set type: metabolite
Association: protein-metabolite associations by manual literature curation
Measurement: association by literature curation

Genes (34):
APOA1, APOA4, APOA5, APOB, APOC3, APOE, CD36, CEL, CES1, CETP, CPT1A, CPT1B, CPT2, DGAT1, DGAT2, LIPA, LIPC, LIPE, LIPF, LIPG, LPL, MGLL, MOGAT1, MOGAT2, MOGAT3,
MTTP, P4HB, PLB1, PNLIP, PNLIPRP1, PNLIPRP2, PNPLA3, PNPLA4, SLC27A1

Gene set: TG(22:1(13Z)/20:2n6/20:4(8Z,11Z,14Z,17Z))
Link: http://www.hmdb.ca/metabolites/HMDB51709
